# ribonucleoprotein complex

Organism: Dictyostelium discoideum
Source: Gene Ontology annotations
Aspect: cellular component
Further genes annotated only to more specific terms: 353
Evidence codes: IBA biological aspect of ancestor; IEA electronic annotation; TAS traceable author statement

A macromolecular complex that contains both RNA and protein molecules.

Genes annotated directly (3):
- DDB_G0291486 (RNA recognition motif-containing protein RRM): part of, IEA; IBA
- mvpB (major vault protein): part of, TAS PMID:1691193; IEA
- mvpA (major vault protein): part of, TAS PMID:1691193; IEA

Genes annotated directly: part of, IEA (11):
- DDB_G0281763 (La ribonucleoprotein)
- DDB_G0281835 (hypothetical protein)
- DDB_G0282033 (hypothetical protein)
- DDB_G0288897 (hypothetical protein)
- DDB_G0293070 (NACHT domain-containing protein)
- DDB_G0293090 (hypothetical protein)
- drpp21 (RNase P protein subunit)
- nhp2l1 (U4/U6 small nuclear ribonucleoprotein)
- pop5 (RNase MRP protein subunit)
- rpl7a (60S ribosomal protein L7a)
- snrp70 (U1 small nuclear ribonucleoprotein 70 kDa protein)

Genes annotated directly: part of, IBA (15):
cinC, DDB_G0268236, DDB_G0270634, DDB_G0274523, DDB_G0276121, DDB_G0289097, DDB_G0292472, DDB_G0293064, ddx17, efbA, eftud1, pabpc1A, pabpc1B, rnpA, ssbA

Identifier: GO:1990904
Synonyms: protein-RNA complex; RNA-protein complex; RNP
Parent terms: is a protein-containing complex
Child terms with annotated genes: spliceosomal complex (112); telomerase holoenzyme complex (3); sno(s)RNA-containing ribonucleoprotein complex (23); small nuclear ribonucleoprotein complex (51); ribonuclease P complex (10); preribosome (78); RNAi effector complex (1); multi-eIF complex (1); ribosomal subunit (123); signal recognition particle (8); pre-snoRNP complex (2); cytosolic translation preinitiation complex (15); histone pre-mRNA 3'end processing complex (2)
